Organism: Homo sapiens
Source: miEAA, miRWalk GO mature

microRNAs (74):
hsa-let-7b-5p hsa-let-7e-5p hsa-miR-1-3p hsa-miR-100-5p hsa-miR-103a-3p hsa-miR-106b-5p hsa-miR-10a-5p hsa-miR-122-5p hsa-miR-1224-5p hsa-miR-124-3p hsa-miR-125a-3p hsa-miR-125a-5p hsa-miR-125b-5p hsa-miR-1303 hsa-miR-141-3p hsa-miR-146a-5p hsa-miR-149-5p hsa-miR-151a-3p hsa-miR-155-5p hsa-miR-16-5p hsa-miR-17-3p hsa-miR-17-5p hsa-miR-181b-5p hsa-miR-185-5p hsa-miR-186-5p
hsa-miR-18a-3p hsa-miR-18a-5p hsa-miR-1914-5p hsa-miR-192-5p hsa-miR-193b-3p hsa-miR-196a-5p hsa-miR-197-3p hsa-miR-19b-3p hsa-miR-205-5p hsa-miR-208a-3p hsa-miR-20a-5p hsa-miR-21-5p hsa-miR-215-5p hsa-miR-224-5p hsa-miR-23b-3p hsa-miR-24-3p hsa-miR-26b-5p hsa-miR-29b-3p hsa-miR-30a-5p hsa-miR-30b-5p hsa-miR-30c-5p hsa-miR-31-5p hsa-miR-320a-3p hsa-miR-324-3p hsa-miR-326
hsa-miR-335-5p hsa-miR-33a-5p hsa-miR-346 hsa-miR-34a-5p hsa-miR-361-5p hsa-miR-374b-5p hsa-miR-378a-3p hsa-miR-423-5p hsa-miR-425-5p hsa-miR-454-3p hsa-miR-484 hsa-miR-532-3p hsa-miR-590-3p hsa-miR-615-3p hsa-miR-744-5p hsa-miR-760 hsa-miR-766-3p hsa-miR-877-3p hsa-miR-877-5p hsa-miR-92a-3p hsa-miR-93-3p hsa-miR-96-5p hsa-miR-98-5p hsa-miR-99a-5p

microRNA set: GO0046966 thyroid hormone receptor binding
